Gene list: polymorph layer of TuPal
Species: Mus musculus (genes given as human orthologs)
Database: Harmonizome dataset Allen Brain Atlas Adult Mouse Brain Tissue Gene Expression Profiles
Set type: tissue
Association: gene-tissue associations by differential expression of gene across tissues
Measurement: gene expression by in situ hybridization

High expression (552):
NDRG4 SLC1A7 CACNA2D3 PCDHGA7 ZBED3 AREL1 PPP1R2 CHRM4 HFM1 GUCY1A1 PTTG1IP RYR1 ARGLU1 INTS10 SPTBN4 WNT2 OTOF WDPCP RPS6KA4 PDE10A NSG1 PRM3 WFS1 WNK4 SMG5
TMEM213 HIRIP3 EFHC2 DRD3 SYDE2 NRP2 INTS12 CNFN COX15 RGS9 MRO CLIP4 GPR83 NANOS1 TMTC1 PSMC3IP ERLIN1 PBLD ARL13B EFHC1 SRPX LLPH SMPD3 CDO1 GPR152
ELMOD1 PCDHA6 GPBAR1 PDE8B TESC TSLIG1 GNG7 SERTAD4 ZNF770 OSBPL8 SH3RF2 ADRA2C RASGRP2 DNMBP KCNA5 SPATA13 PAPOLB STIL TIFAB KHDRBS1 STRN ADORA2A SLC22A1 ROBO1 BCR
ATF1 CPPED1 INF2 SLC4A11 CACNA1H SNX25 CYP3A7 SIGLEC10 SLPI GPR149 PRR15L CALR3 DRD1 ELAPOR1 CCM2 TIAM1 RASD2 DNAJB11 SH2D5 SLC43A1 IL2RG SNIP1 SPOP CHD3 FCHO1
PITPNM2 PRSS46P VWC2L IAPP HHIPL1 FLRT3 CD3D RXRG ZFAT BEX1 IFNAR1 DNAJB4 CHAD POLR3D STAR SLC39A2 NDC1 LHX6 CDK4 SLC34A3 ITGB8 CDC42EP3 RBM18 GPR88 SOST
SRPK1 HOXD3 NR2C2AP PCDHGB3 GARIN1B PPP1R9A SMARCD3 CA11 RIC8B UGT2B10 GCNT3 GPRIN3 DGKH CHMP1B FHIP2B SPRYD4 USP28 ARG2 SPATA6 PARD3 IRAK3 CRYBG3 TAC1 TCF15 CCRL2
KIF18A TMEM88 FIS1 ZC3H11D SUN2 DRD2 UQCRC1 GPR6 TBC1D8 HNMT TEPSIN PEBP4 TRERF1 ECSIT SYNGR4 LENEP FILIP1 FKBP1A SLC30A2 RFC1 ZNRF1 LINGO3 SYTL5 GNAL POLD1
ACTL7A DMRT1 GORASP1 KIF6 PDYN MAP2K1 ADCY5 CPA2 TMOD1 ZSWIM6 LRRTM3 QSOX2 TTC29 HTR2A DLX6 CXCL13 PTGES SLC22A24 CREM MTERF1 LTBR AEBP2 SERPINA9 GDNF CSTF3
DDB2 INHA CRY2 AKAP1 CDK19 PDE7B H2AC4 MN1 DDX5 MALT1 KCNIP2 WDR37 REM2 SMIM8 PLCL2 BRAF ZNF76 HRAS DSTYK CMTM7 NUP93 GUCY2D HEG1 BCO1 SDHC
GCAT LRRK2 SLC26A5 ERBB4 DCBLD1 CCKAR AZI2 INO80 ARHGDIB SNX20 CCDC106 NTS SEC14L3 TAFA3 ADAD2 LZTS3 GMNN TOMM70 YLPM1 FLRT1 PRRG2 KIAA0232 LHX9 RHPN2 XRCC2
SLC29A3 ADAMTS9 KPNA7 CEBPD CHST2 BCL11B SAMD12 PHACTR1 RPS6KA3 GAD2 CBR3 PIK3C2B PAPOLA CLHC1 PDZD8 HOXC8 PPP1R7 ELFN1 CUX2 TCF21 SLC35D3 ZNF148 QPCT ERCC8 GTF2E2
EIF6 UTP11 PHF12 NPHP1 VRK2 FGF14 MRTO4 RUNX3 SELE UPB1 LECT2 ACTC1 SFTPD PTPN5 KCNQ5 PHKA1 CCDC9B TRANK1 POU3F4 RPS6KA5 ABLIM2 GABRD BTG3 GSG1L SALL1
DGAT2 CPNE5 CCDC146 FASLG VLDLR LHFPL4 STRIP2 RHEBL1 MEP1A PIRT MEF2D MCM3AP MEIS2 CCNB1 SUFU MORN3 SIPA1L1 MYT1L UNG MRTFA ERC2 SSH2 TRRAP RGS20 TCTN3
CCDC59 SOWAHA HMG20B EEFSEC TSC22D1 EAF2 SPATS1 JAK2 NDUFAF4 MSH3 TRIM21 NETO1 SMAD4 CNGA1 CHMP4C NUF2 RAB40B CHTF8 CWC27 INSYN2A PDE6A TMA16 BAZ1A MEGF10 ADGRL3
AGPAT1 RAD21 RWDD2B HNRNPC RAD17 RIOK2 SLC35E1 MRPS33 SLC22A3 SERTAD2 PADI4 DEPP1 C8A SH3GLB2 ROR1 UAP1 STXBP2 ROMO1 ITGAV GPR65 AIFM1 DPEP1 GBP7 MCCC2 SCP2
CHUK TMEM253 STK11IP NANP ASPN SGCE IPPK PHLDA1 RIPPLY3 ZNF827 POLR1G LATS2 LCK SPRY2 GRIPAP1 RRAGD ACY1 BPIFB1 DNAI1 SPATA2L PCP4 RNPEPL1 SSBP2 BTAF1 HPCA
SCN2B NPM2 TRPS1 ISL1 IGF2BP3 TDRD3 CRACDL RBCK1 ITGA2 HAS1 UHRF1 RPAP2 SLC2A13 CMSS1 CXCL14 RPS6KL1 MRTFB ACTR3 OR1S1 WNT8A RTBDN VRK1 DCAF17 ZPR1 TAF4
SNTG2 CCL22 MYOZ1 SPATS2 NCAM2 KDM3A GNB5 ARFGAP2 E2F3 OVCA2 RUNX1T1 CA8 MAGI3 ADGRD1 KIFC1 TCF20 COQ10B RAD51AP1 SPMIP3 RANGAP1 FXYD4 ROR2 FBXO8 MEPCE DISC1
MOB1A ARAF THAP12 GCLC PHF21A RARB SMARCA2 EGLN2 DDX17 RPS6KA2 TCF7L1 SLAMF9 SPEG TSHZ1 SNX3 SYNDIG1L HNRNPDL TNFAIP6 C1QTNF7 PHYHIP DPY19L3 PLEKHA5 B3GNT2 NEGR1 PAN3
DPF1 DCUN1D3 FER1L5 FGA PPP2R2A MCHR1 CATSPERD NAB2 CSMD3 TMEM125 CLDN6 CD2 PTPN6 MAGI2 ZSWIM9 KCNJ4 PTGR1 ARPC2 YBX1 GRM7 CCNK RUBCNL SLC41A1 LIME1 AAR2
EXOC6 SERPINA1 ITGA9 MACROH2A2 PWWP3B EIF2B4 ZNF217 OPRK1 RALGPS2 NUAK1 CDCA8 WBP4 XRCC1 CALN1 TMEM164 FAT3 TIMM10B ARF6 USP30 DUSP7 CDX1 MYO1B SH2B2 RAB3B ZGPAT
IGBP1 LMCD1 EYA2 FYB1 NR2C1 WSCD2 VWA2 GNB2 TBC1D16 SCN11A ITK JADE1 CDC73 SLC13A5 PSMD10 PPP3CA SLC15A2 ZNF516 MZT1 KCNK2 GLCCI1 TMCC3 POU2AF1 ZMYND8 IFRD2
HTR1B GAD1

Low expression (580):
RAB44, TFAM, MAGEH1, NSUN6, CD93, PRDM6, ZBTB4, LAPTM4A, MOCS3, SLC46A2, POLH, HTRA2, UQCR11, FGF16, IFTAP, CLK1, PUS7L, CLK3, SDCBP, RAB3D, LRRC36, TUBD1, NAP1L3, SERPINA3, GLIS3,
PDPN, AIFM3, RHBDF1, CRLS1, NTRK3, ZBTB42, BEST1, FGF17, IFT81, DDX3X, ULBP1, PID1, SCML4, USP53, USP35, SLC9A9, ANXA11, DYDC2, PCDHGA2, SELENON, NRN1, HEATR5A, ATP6V1G2, ELAVL1, PSMA5,
H3C15, C16orf90, EXD1, SLC2A8, CCT8, CDK5RAP2, OPN1SW, SERPINB12, TLE6, AKAP13, EPB41L4A, ZMAT2, PIGH, AXDND1, BCAT1, CLEC11A, LIG3, TERB2, ODF2, ADAMTSL2, PRPF40B, VIT, SLC37A2, GZMA, PRDM5,
VIPR2, EGFLAM, ATP10A, TMT1A, ANLN, PLA2G7, TUBAL3, CD63, FGF13, NKAIN2, POLR2A, ADTRP, ADAMTS2, BACH2, NARS1, ZEB2, FAM161B, IGFBP5, SNX31, OTOA, FASN, WWOX, IFT46, CMTM2, OR51S1,
FAM217A, OTOS, COL5A3, FAM234A, WDR41, EFNA5, SLC2A2, RDH16, LGI4, ZNF567, LIMK1, NCAPG, GNAS, FNDC8, TMEM150C, NUP133, TAF6L, HOXD4, SALL3, CRKL, SYT5, ABCG8, PHYKPL, RHOF, MED22,
WSB1, DSTN, SSUH2, SCNM1, NOL4, KLRB1, PAQR6, SYNJ2, DES, SLC38A12, TIE1, DHRS9, KIFAP3, WDR77, TRIM3, ANTXRL, COL19A1, PSME3IP1, THY1, INTS11, CASKIN1, UGT2A1, NPDC1, KRT32, DENND2B,
TYW2, NBEAL2, TUT4, BOLA1, NFATC2IP, DMAC2L, RAB4B, ACOT4, CATSPERZ, RPS10, MAST1, CENPK, SAT2, GLB1, CAPNS1, ADCYAP1, DNAJC6, MPDZ, ANGPT4, FBXL17, LMNTD2, GRM2, PKD2L1, SCARB2, DOCK9,
DECR2, MAVS, PKDREJ, ALDH7A1, TYW5, RAB5C, COG5, EDIL3, HOXD8, MYBPC1, HDX, KLHL22, AIF1, MOCOS, GZMK, SNAPC3, SOX5, FZD10, ACAD9, TERF2, ODAM, YWHAQ, LHFPL6, ITSN1, CRIM1,
CXCL6, RELL1, DIAPH3, MARS2, SGPL1, GFRAL, CACNA1G, BRDT, AKTIP, MARCHF11, FXYD5, IQCK, ZNF519, TMEM25, STX3, C12orf71, ATP7B, HEXD, CRACR2B, ABHD8, RECQL4, KHDRBS2, SEPTIN7, GPM6A, INSIG1,
CMAS, ASTN2, GPR183, AKR7A2, TRPV1, SYCE1, CDK6, MEDAG, CNN3, PKP3, RING1, GPR179, HSH2D, PSME3, NUDT14, TFRC, CNRIP1, AASS, PARVA, RBFA, CCN2, JAK3, TC2N, ZDHHC21, LEPR,
LAMP1, SLCO1B3, STK31, SMCO1, COA4, CARS1, LY6G5B, SSNA1, CHRD, ATP6V1A, TOLLIP, SLC16A9, GDPD2, JRKL, NECTIN3, HOXD13, CHGB, NCKIPSD, TAF9B, MARCHF1, ZNF566, LY6E, LTN1, PSMB4, RWDD2A,
TMEM39A, GGA3, LSAMP, CPD, NCALD, EHMT2, OR11H6, PCDHGC4, MICALL1, TMEM59L, CD34, CD83, HOXA6, ANKH, TMEM160, CNGB3, RHBDL1, NOL10, AK4, ITCH, IBA57, PDE5A, TBCE, RUNDC3B, SPTLC2,
C1orf56, AGPAT4, ETS1, USP49, TSEN2, PGM2L1, RABGAP1, ZNF395, EMP1, NYAP2, NFIX, PEX5L, IFNGR2, CLDN9, ZCCHC17, UBQLN3, IFNGR1, SLC2A6, FILIP1L, SCGB3A1, YPEL4, DDX19A, LRRC71, SLC40A1, FAM8A1,
CAVIN4, NCF1, MED19, NDUFC1, STK25, MAPK13, ACE, CADM3, SRP19, GLS, SYBU, TMEM232, VEPH1, FPGT, ANKRD22, FSIP2, GLB1L3, KRT6B, SNX4, TEDDM1, MATN3, SLC22A4, CYBC1, ACSL1, CCP110,
JAG2, CD82, SLC35B1, CEP170B, JADE3, TBC1D1, MTCH2, PPFIBP2, SLC7A13, TEAD1, ALDH4A1, COL4A6, THBS4, DAND5, EBF3, OR51E1, BACE1, ZNF595, PROS1, MAPK11, RUVBL2, KLHDC3, BIRC6, DYRK2, RRAGC,
SQLE, VSIG10, IPO5, TMEM108, CD55, BEND6, SEC24D, STARD4, MANBA, CDAN1, SLC8A1, BLOC1S1, TSPAN14, UTP3, LMO4, TMEM229A, KCP, RABAC1, KLHDC2, DKK3, CNOT9, THEM4, PLA2G12A, BCAP31, HK1,
NR2E3, VGLL4, CNOT6, KCNJ6, BICDL1, POU2AF3, RUSF1, PLAC8L1, ZCCHC2, OR10W1, C17orf67, SLIT2, KDM4C, ELP1, DMXL1, ACO2, NFE2L1, PRLR, PRORP, NFIB, NPRL3, PPM1A, GP2, SLC39A9, TEX44,
AQP11, RSAD2, ADRM1, HOXC4, BHLHE23, VAMP3, SPARCL1, NTM, PLCXD3, LOC100507656, RPP25, YPEL1, KLHDC10, SEPTIN9, ANKRD13D, CAST, SLC28A1, RHOJ, GPRC5C, CREBZF, CXXC5, RAB26, DNALI1, XCR1, BMP8A,
BMP2K, HNRNPUL2, MAP3K14, TUBA3E, COG7, ZNF469, STAT6, PAX7, DAP3, CABLES1, GNS, IL10RA, PNKP, SEPTIN2, DTWD1, RIPPLY2, SCAPER, LGALS1, PRPH2, C2CD2, DOK4, RIMS4, FGGY, CXCL12, S100A4,
CLEC1A, VAPB, EFTUD2, PGAP4, PCNA, RGS5, CYTH3, STMN2, DCN, CTTN, SLC22A15, ARL8B, GRP, WNT7B, GRIA4, CXCL3, ZDHHC5, PHF20, WFDC1, RTKN2, POLR2F, H1-0, SNX30, IFT122, SEPTIN10,
LSM1, CCDC78, RHPN1, ZNF846, TTLL5, TNFAIP2, TRMU, HES3, SPATA21, NRSN1, CCL4, MYB, APAF1, GABBR2, NEO1, PFDN2, ADAM30, SLC25A36, AKAP7, RAVER1, ANGPT1, TARS1, BCL2A1, KLHL14, RPP40,
VSTM4, THOC5, AGRP, HSP90B1, PTPDC1, CACNG1, PIGV, ZBTB6, IGF2R, C8orf76, RAB33B, H3C8, PPARG, XRRA1, FZD4, VAV2, COL4A1, SPAG5, KCNJ3, SHC4, UBXN11, CCDC138, PSTPIP1, PCID2, XBP1,
ABRA, PRDX1, MAP7D2, CHCHD1, FXYD7, SNX32, NOD1, PREB, PFKL, PPP2R3C, RIC3, CCDC80, ZSCAN26, MATR3, MAFK, PNLIPRP1, BBOF1, CASP8AP2, A4GALT, QNG1, NECTIN1, ZNF354B, TTC19, PTER, KLF2,
KANSL3, ARMC3, MROH9, NDNF, MCOLN1
